Organism: Mus musculus
Source: miEAA, GO Annotations indirect mature

microRNAs (2):
mmu-miR-743b-3p, mmu-miR-743a-3p

microRNA set: cytotoxic T cell differentiation (GO:0045065)
